# glutathione transmembrane transport

Organism: Sus scrofa
Source: Gene Ontology annotations
Aspect: biological process
Evidence codes: IBA biological aspect of ancestor; IEA electronic annotation

A process in which glutathione is transported across a membrane.

Genes annotated directly (4):
- SLC25A40 (solute carrier family 25 member 40): involved in, IEA
- ABCC1 (ATP binding cassette subfamily C member 1): involved in, IBA
- GJA1 (gap junction protein alpha 1): involved in, IEA
- ABCC5 (ATP binding cassette subfamily C member 5): involved in, IEA

Further genes annotated to more specific terms (1):
- SLC25A39 (solute carrier family 25 member 39)

Identifier: GO:0034775
Synonyms: glutathione membrane transport; transmembrane glutathione transport
Parent terms: is a glutathione transport; is a tripeptide transmembrane transport
Child terms with annotated genes: glutathione import into mitochondrion (1)
